Gene list: Dysmorphic Features
Species: Homo sapiens
Database: Harmonizome dataset DisGeNET Gene-Disease Associations
Link: https://www.disgenet.org/browser/0/1/0/C0432072
Set type: disease
Association: gene-disease associations curated from genetic association studies
Measurement: genetic association by data aggregation from genome-wide association and other genetic association studies

Genes (429):
AARS2 ABCC9 ACAN ACTA1 ACTB ACTG1 ADCY5 ADGRG1 ADK ADNP AKT3 ALDH7A1 ALG8 ALX4 AMER1 ANKRD11 ANOS1 AP4B1 AP4M1 AP4S1 ARHGEF9 ARID1B ARID2 ARX ASPM
ASXL1 ASXL3 ATP13A2 ATP1A3 ATP6V1B1 ATR ATRNL1 ATRX AUH AUTS2 AVPR2 B3GALNT2 B4GALNT1 BBS2 BCAP31 BCL11A BCL11B BMP2 BPTF BRAF BRAT1 BRCA2 BRPF1 BTD BTG1
CACNA1A CACNA1C CAMTA1 CASK CASR CBL CCND2 CD38 CDC42 CDK13 CDKL5 CDKN1C CEP63 CHAMP1 CHD2 CHD4 CHD7 CHD8 CHMP1A CHRNB2 CHRNG CIZ1 CLN8 CLTC CNOT3
COG5 COL11A1 COL11A2 COL1A1 COL1A2 COL27A1 COL2A1 COL4A1 COL6A2 COL7A1 COQ4 COX4I1 CPLANE1 CPT2 CREBBP CRLF1 CSF1R CSNK2A1 CSTB CTCF CTNNB1 CTSK CUL3 CUL4B DBH
DDX3X DDX6 DEAF1 DERL1 DHCR7 DICER1 DLG3 DNAH5 DNM1 DNMT3A DOCK1 DOCK3 DOCK6 DOCK7 DSCAM DUOX2 DYNC1H1 DYRK1A EBF3 ECEL1 ECHS1 EDIL3 EFTUD2 EHMT1 ELN
EP300 ERCC6 ERF EXOC6B EYA4 EZH2 FBN1 FBXL4 FGD1 FGFR1 FGFR2 FGFR3 FLG FLI1 FLT4 FMR1 FNDC3B FOXA2 FOXG1 FOXP1 FOXRED1 G6PD GAA GABRA1 GABRA3
GABRB3 GALNS GATAD2B GH1 GHSR GJA1 GJB2 GJC2 GLE1 GLI2 GNAS GNB2 GNPTAB GPD1 GPT2 GRB10 GRIN1 GTF2I GTF2IRD1 GUCY2D H1-4 H3-3A HDAC8 HECW2 HES7
HESX1 HIVEP2 HNF4A HNRNPH2 HNRNPK HNRNPU HPRT1 HRAS HTT IARS2 IGF1 IGF1R IGF2 IGFBP2 IGFBP3 IL1RAPL1 IL33R INSR INTS1 IRF2BPL IRF6 ITCH JAG1 JARID2 KANSL1
KCNH2 KCNJ2 KCNQ2 KDM5C KDM6A KDM6B KIF11 KIF7 KMT2A KMT2D KMT5B LAMC3 LETM1 LIG4 LZTR1 MAGEL2 MAN1B1 MAN2B1 MAP1B MAP2K1 MAST1 MBD5 MCOLN1 MECP2 MED12
MED13L MEF2C MEFV MEIS2 METTL23 MMACHC MN1 MOGS MPZ MSL3 MT-CO1 MTIF2 MYBPC3 NAA15 NAGLU NDN NEB NEXMIF NF1 NFIA NGLY1 NHS NLGN2 NLGN3 NMNAT2
NOTCH1 NPR2 NR2F2 NRXN1 NSD1 NSD2 NTRK1 OCA2 ODAD3 OPA1 OPRD1 OSGEP OTUD6B OTX2 OXSM PACS1 PAFAH1B1 PCDH19 PCGF2 PCNT PDHA1 PEX6 PGAP3 PHF6 PHF8
PIEZO2 PIGN PIGQ PIGW PIK3CA PKD1 PKDCC PLCB4 PLP1 PMM2 PMP22 PNPLA2 POGZ POMGNT1 POU3F3 PPM1D PPP1CB PPP2R5D PPP3CA PQBP1 PRPS1 PRR12 PRRT2 PTCH1 PTCHD1
PTEN PTGS1 PTPN11 PTRH2 PUF60 PURA PYCR1 RAB3GAP1 RAD51 RAF1 RAI1 RBFOX2 RBM10 RBPJ REC8 RECQL4 RELN RIT1 RMND1 RPS23 RPS6KA3 RUNX1 RYR1 SACS SASS6
SATB2 SCN1A SCN2A SCN8A SEPTIN9 SETBP1 SETD1A SETD2 SETD5 SF3B4 SGSH SHANK2 SHOC2 SHOX SIN3A SKI SLC16A2 SLC1A4 SLC25A4 SLC2A1 SLC35A2 SLC52A2 SLC52A3 SLC6A1 SLC6A8
SMAD4 SMARCA2 SMARCB1 SMC1A SMCHD1 SON SOS1 SOX11 SOX5 SOX6 SOX9 SPART SPAST SPNS2 SPRED1 SRCAP SRD5A3 STAC3 STAG1 STAG2 SURF1 SYNGAP1 SYT1 SZT2 TAF1
TBCE TBL1XR1 TBX1 TCF20 TCF4 TFAP2A TGFBR2 THOC2 THOC6 THRA TLK2 TMCO1 TMEM138 TMEM151B TMEM216 TMEM231 TMEM67 TNFRSF10C TP53 TPM2 TRAPPC6A TRIO TRIP12 TRMU TRPS1
TRPV4 TUBA1A TUBB TWIST1 TWIST2 UBE2A UBE3A UBE3B UPF3B USP9X VARS2 VAX2 VLDLR VPS13B VPS51 WAC WDR20 WDR26 WDR45 WNT10A XYLT1 XYLT2 YWHAE ZBTB18 ZBTB20
ZC4H2 ZEB2 ZMYND11 ZSWIM6
